negative regulation of sister chromatid cohesion
Mus musculus, Gene Ontology annotations

Any process that stops, prevents, or reduces the frequency, rate or extent of sister chromatid cohesion.

Identifier: GO:0045875
Synonyms: down regulation of sister chromatid cohesion; down-regulation of sister chromatid cohesion; downregulation of sister chromatid cohesion
Parent terms: is a regulation of sister chromatid cohesion; is a negative regulation of cell cycle process; is a negative regulation of chromosome organization
Regulates: negatively regulates sister chromatid cohesion
Child terms with annotated genes: negative regulation of maintenance of sister chromatid cohesion (4)
Aspect: biological process
Evidence codes: IEA electronic annotation; IMP mutant phenotype; ISO sequence orthology

Genes annotated directly (2):
- Recql4 (RecQ protein-like 4): acts upstream of or within, IMP (negatively regulates sister chromatid cohesion) PMID:15703196
- Wapl (WAPL cohesin release factor): involved in, IEA; ISO

Further genes annotated to more specific terms (4):
Atrx, Tnks, Trir, Naa10
